RECQL4
Homo sapiens, Harmonizome dataset Pathway Commons Protein-Protein Interactions

RecQ protein-like 4. The protein encoded by this gene is a DNA helicase that belongs to the RecQ helicase family. DNA helicases unwind double-stranded DNA into single-stranded DNAs and may modulate chromosome segregation. This gene is predominantly expressed in thymus and testis. Mutations in this gene are associated with Rothmund-Thomson, RAPADILINO and Baller-Gerold syndromes. [provided by RefSeq, Jan 2010] (NCBI Entrez Gene Database, 9401)

Link: http://www.ncbi.nlm.nih.gov/gene/9401
Set type: interacting protein
Association: protein-protein associations from low-throughput or high-throughput protein-protein interaction data
Measurement: association by data aggregation

Genes (175):
PSD4 DDX6 HSPA9 MCCC2 HSP90AA1 RPL23 DSG1 RPS27 RPL17 HNRNPK JUN HCFC2 KRT85 TUBA1B OGT HSPA5 ALB UBA52 KRT9 JUP CCT2 PCCB RAD51 KRT2 EEF1A1
PTK2B UBC RAN RPL19 PASK RPLP2 RPS8 GNAI2 GNAI3 RPLP1 PC PRDX3 HNRNPF MCM5 KRT1 PPP2R2B CCT4 CCT8 CCT3 SERBP1 PRDX4 RPL30 KRT6B CDCA4 RPS27L
RPS6 STOM TRIM28 EEF1B2 EP300 KRT78 NME2 LSM12 SKA3 CAPZB RPS4X CAD CCT5 PCCA CCT7 HNRNPL UBR1 YWHAE CDC42 SUGP2 SMC4 S100A7 YBX1 PRPF40A TUBB4B
DAZAP1 MATR3 R3HCC1 MAP7 RPL24 IRS4 KPNB1 SIK2 HNRNPA1 KRT16 KRT33B DDX3X TUBB HNRNPU BAG2 NUFIP2 SKA1 CCT6A MRPS27 KRT6A KRT81 CALM1 MCCC1 ACACA TERF1
ACTB RECQL5 TMPO UBR2 GNAI1 HSPA1B MYL6 ANXA2 ACD PPP2CA MRPL12 MKI67 EEF1A2 POT1 KRT14 PRSS23 KRT5 CAPZA1 RPS14 KRT32 PPP2CB RPS23 RBMXL1 DCD DSP
HCFC1 SKA2 SIRT1 KRT31 PPP2R1A RPL6 RPLP0 ZCCHC8 TCP1 SGO2 C1QBP HNRNPA1L2 RPL4 PCMT1 ATXN2L HSPA8 TERF2IP TUFM HNRNPA2B1 RPL7A RPL11 GRPEL1 PRSS1 S100A9 IQGAP1
ECH1 DDX17 RPL14 CHCHD3 SERTAD4 ZC3HAV1 KRT10 MTREX RBM25 RPL21 PPP4C ACACB HSPD1 RPL12 DDX21 PABPC1 HNRNPH1 PRDX1 H1-4 RBM7 S100A8 ELAVL1 VIM RPS11 PPP2R1B
